microRNA set: MAPK1IP1L
Species: Homo sapiens
Database: miEAA, NPInter precursor

microRNAs (2):
- hsa-mir-29c
- hsa-mir-150
